Organism: Drosophila melanogaster
Source: FlyEnrichr library GO Biological Process GeneRIF Predicted zscore
Set type: genes predicted for the term from their co-expression with genes already linked to it

Genes (85):
- ec (echinus)
- beta-Spec (beta Spectrin)
- Dll (Distal-less)
- Ance (Angiotensin converting enzyme)
- Gli (Gliotactin)
- sas (stranded at second)
- drpr (draper)
- wit (wishful thinking)
- Nep2 (Neprilysin 2)
- fz2 (frizzled 2)
- esn (espinas)
- grh (grainy head)
- wnd (wallenda)
- ATP8B (ATPase 8B)
- tsl (torso-like)
- ft (fat)
- eya (eyes absent)
- kkv (krotzkopf verkehrt)
- mth (methuselah)
- zip (zipper)
- pk (prickle)
- mew (multiple edematous wings)
- Inx3 (Innexin 3)
- Gfat1 (Glutamine:fructose-6-phosphate aminotransferase 1)
- uif (uninflatable)
- hbs (hibris)
- tud (tudor)
- Dys (Dystrophin)
- vari (varicose)
- Dad (Daughters against dpp)
- dally (division abnormally delayed)
- Ncc69 (sodium chloride cotransporter 69)
- Egfr (Epidermal growth factor receptor)
- tnc (tenectin)
- Sema2b (Semaphorin 2b)
- sdk (sidekick)
- B-H1 (BarH1)
- PlexB (Plexin B)
- 18w (18 wheeler)
- Cad96Ca (Cadherin 96Ca)
- Cirl (Calcium-independent receptor for alpha-latrotoxin)
- shg (shotgun)
- ds (dachsous)
- if (inflated)
- Tig (Tiggrin)
- Ser (Serrate)
- pyd (polychaetoid)
- rols (rolling pebbles)
- mib1 (mind bomb 1)
- Lip4 (Lipase 4)
- so (sine oculis)
- Indy (I'm not dead yet)
- ogre (optic ganglion reduced)
- sano (serrano)
- wg (wingless)
- Lrt (Leucine-rich tendon-specific protein)
- fw (furrowed)
- fj (four-jointed)
- fng (fringe)
- crc (cryptocephal)
- ed (echinoid)
- ci (cubitus interruptus)
- tkv (thickveins)
- bowl (brother of odd with entrails limited)
- Nrx-IV (Neurexin IV)
- Idgf2 (Imaginal disc growth factor 2)
- Mhcl (Myosin heavy chain-like)
- Inx2 (Innexin 2)
- lbl (ladybird late)
- shf (shifted)
- Nrg (Neuroglian)
- modSP (modular serine protease)
- Esyt2 (Extended synaptotagmin-like protein 2)
- PGRP-LC (Peptidoglycan recognition protein LC)
- sinu (sinuous)
- Sap-r (Saposin-related)
- PKD (Protein Kinase D)
- knk (knickkopf)
- dpp (decapentaplegic)
- AdamTS-A (ADAM metallopeptidase with thrombospondin type 1 motif A)
- CG17919 (uncharacterized protein)
- GNBP3 (Gram-negative bacteria binding protein 3)
- qsm (quasimodo)
- Fas3 (Fasciclin 3)
- Cad99C (Cadherin 99C)

Gene set: tube formation (GO:0035148)
